Organism: Aspergillus nidulans FGSC A4
Source: Gene Ontology annotations
Aspect: biological process
Evidence codes: IBA biological aspect of ancestor; IDA direct assay; IEA electronic annotation; IMP mutant phenotype

Genes annotated directly (11):
- axeA: involved in, IDA PMID:16844780; IBA; IEA | acts upstream of or within, IDA PMID:16844780
- ANIA_07401 (protein xlnE): involved in, IBA; IEA
- faeC: acts upstream of or within, IDA PMID:16844780 | involved in, IDA PMID:16844780
- xlnB: involved in, IBA; IEA
- xlnA: involved in, IDA PMID:16844780; IBA; IEA | acts upstream of or within, IDA PMID:16844780; IDA PMID:8787417; IMP PMID:8787417
- xlnD (beta-xylosidase XylA): involved in, IDA PMID:16844780; IBA; IEA
- aguA (alpha-glucuronidase aguA): acts upstream of or within, IDA PMID:16844780 | involved in, IDA PMID:16844780; IEA
- bxlB (protein bxlB): involved in, IDA PMID:16844780; IBA; IEA | acts upstream of or within, IDA PMID:16844780
- ANIA_02356 (endo-1,4-beta-xylanase): involved in, IBA; IEA
- xlnR (protein xlnR): involved in, IMP PMID:18420433
- xlnC: involved in, IDA PMID:16844780; IBA; IEA

GO term: xylan catabolic process
The chemical reactions and pathways resulting in the breakdown of xylan, a polymer containing a beta-1,4-linked D-xylose backbone.
Identifier: GO:0045493
Synonyms: xylan breakdown; xylan catabolism; xylan degradation
Parent terms: is a xylan metabolic process; is a hemicellulose catabolic process
Child terms with annotated genes: glucuronoxylan catabolic process (1)
